Organism: Gallus gallus
Source: Gene Ontology annotations
Aspect: biological process
Evidence codes: IDA direct assay; IEA electronic annotation; IMP mutant phenotype; ISS sequence or structural similarity; TAS traceable author statement

Genes annotated directly (5):
- FGB (fibrinogen beta chain): involved in, IEA
- FGG (fibrinogen gamma chain): involved in, IEA
- GRP (gastrin releasing peptide): involved in, ISS
- IGF1 (insulin like growth factor 1): involved in, IDA (has input UniProtKB:G8HMZ3; has input UniProtKB:G8HMZ4; has input UniProtKB:F1DFL1; has input UniProtKB:M1T4V2; has input UniProtKB:H6U4T4) PMID:9568376
- VIP (vasoactive intestinal peptide): involved in, IMP PMID:8536940; TAS PMID:9845667

Further genes annotated to more specific terms (34):
- A0A8V0XY91
- A0A8V0YJ50
- AACS (acetoacetyl-CoA synthetase)
- ABCC8 (ATP binding cassette subfamily C member 8)
- ADCY8 (adenylate cyclase 8)
- ADCYAP1 (adenylate cyclase activating polypeptide 1)
- C2CD2L (C2CD2 like)
- CACNA2D1 (calcium voltage-gated channel auxiliary subunit alpha2delta 1)
- CACNG4 (calcium voltage-gated channel auxiliary subunit gamma 4)
- CAPN10 (calpain 10)
- CRHR1 (corticotropin releasing hormone receptor 1)
- DOC2B (double C2 domain beta)
- EFNA5 (ephrin A5)
- FFAR4 (free fatty acid receptor 4)
- GCG (glucagon)
- GCK (glucokinase)
- GHRL (ghrelin/obestatin prepropeptide)
- GPER1 (G protein-coupled estrogen receptor 1)
- GPRC6A (G protein-coupled receptor class C group 6 member A)
- ISL1 (ISL LIM homeobox 1)
- LOC121110414 (corticoliberin-like)
- LRRC8A (leucine rich repeat containing 8 VRAC subunit A)
- MCU (mitochondrial calcium uniporter)
- MLXIPL (MLX interacting protein like)
- NEUROD1 (neuronal differentiation 1)
- RAC1 (ras-related C3 botulinum toxin substrate 1 (rho family, small GTP binding protein Rac1))
- RBP4 (retinol binding protein 4)
- RFX6 (regulatory factor X6)
- SELENOT (selenoprotein T)
- SLC2A2 (solute carrier family 2 member 2)
- TCF7L2 (transcription factor 7-like 2 (T-cell specific, HMG-box))
- TM7SF3 (transmembrane 7 superfamily member 3)
- TNFSF11 (tumor necrosis factor superfamily member 11)
- TRPM5 (transient receptor potential cation channel, subfamily M, member 5)

GO term: positive regulation of peptide hormone secretion
Any process that increases the rate, frequency, or extent of the regulated release of a peptide hormone from secretory granules.
Identifier: GO:0090277
Parent terms: is a positive regulation of peptide secretion; is a positive regulation of hormone secretion; is a regulation of peptide hormone secretion
Regulates: positively regulates peptide hormone secretion
Child terms with annotated genes: positive regulation of insulin secretion (27); positive regulation of corticotropin secretion (3); positive regulation of corticotropin-releasing hormone secretion (1); positive regulation of growth hormone secretion (3); positive regulation of glucagon secretion (1)
